MP0005666 abnormal adipose tissue
Mus musculus, Enrichr library MGI Mammalian Phenotype Level 3

Set type: genes associated with a phenotype

Genes (45):
Angptl4, Lpin1, Akt2, Kdm3a, Mark3, Fabp5, Sat1, Pck1, Trip10, Aqp7, Sorbs1, Il6ra, Bglap, Ptgs2, Slc2a4, C5ar2, Ptprv, Prkca, Mark2, Arhgap5, Fabp4, Tlr5, Crhr2, Esrra, Prkci,
Itprid2, Tnks2, Kl, Khdrbs1, Plin1, Ffar3, Acadvl, E2f1, Ate1, Cebpa, Sufu, Cebpb, Pparg, Ncor2, Prkcq, Npy1r, Lipe, Pik3r1, Bglap2, Eif4ebp1
